Organism: Caenorhabditis elegans
Source: WormEnrichr library GO Biological Process 2018
Set type: genes annotated to a Gene Ontology biological process

Genes (15):
- crn-5 (Exosome complex component RRP46 homolog)
- gen-1 (GEN1 Holliday junction resolvase homolog)
- crn-1 (Flap endonuclease 1)
- crn-6 (Cell death-related nuclease 6)
- wah-1 (Pyr_redox_2 domain-containing protein)
- crn-2 (Deoxyribonuclease TATDN1)
- xpg-1 (XPG (Xeroderma Pigmentosum group G) DNA repair gene homolog)
- nuc-1 (Deoxyribonuclease-2)
- cyn-13 (Peptidyl-prolyl cis-trans isomerase;Peptidyl-prolyl cis-trans isomerase E)
- crn-7 (Cell-death-related nuclease 7)
- crn-4 (3'-5' exonuclease crn-4)
- crn-3 (Exosome complex component 10 homolog)
- dcr-1 (Death-promoting deoxyribonuclease)
- lem-3 (Ankyrin repeat and LEM domain-containing protein 1 homolog)
- cps-6 (Endonuclease G, mitochondrial)

Set: DNA catabolic process, endonucleolytic (GO:0000737)
